Relations of Homo sapiens H4C12 in curated interaction databases, through Pathway Commons (part 1 of 3)

H4C12 interacts with AAAS (BioGRID) [PMID 30804502]; AAR2 (BioGRID) [PMID 28515276]; AATF (BioGRID) [PMID 30804502, 31363146]; ABCC1 (BioGRID) [PMID 30804502]; ABCF2 (BioGRID) [PMID 30804502]; ABRAXAS1 (BioGRID) [PMID 30804502]; ACACB (IntAct/BioGRID) [PMID 28514442]; ACD (BioGRID) [PMID 30804502]; ACE (IntAct) [PMID 24502978]; ACE2 (BioGRID) [PMID 36057605]; ACIN1 (BioGRID) [PMID 30804502]; ACOT7 (IntAct) [PMID 24502978]; ACSBG1 (IntAct) [PMID 24502978]; ACSL3 (BioGRID) [PMID 30804502]; ACTA1 (BioGRID) [PMID 30804502]; ACTB (BioGRID) [PMID 30804502]; ACTG1 (BioGRID) [PMID 23160995, 30804502]; ACTL6A (BioGRID) [PMID 30804502]; ACTL8 (BioGRID) [PMID 30804502]; ACTN2 (IntAct/BioGRID) [PMID 25910212]; ACTR5 (IntAct/BioGRID) [PMID 27248496, 29643506, 30804502]; ACTR6 (BioGRID) [PMID 30804502]; ACTR8 (BioGRID) [PMID 27248496, 30804502]; ADAR (BioGRID) [PMID 30804502]; ADIPOQ (BIND) [PMID 15688037].
H4C12 interacts with ADNP (BioGRID) [PMID 30804502]; AFG1L (BIND) [PMID 15688035]; AFG2A (BioGRID) [PMID 30804502]; AFG2B (BioGRID) [PMID 30804502]; AFG3L2 (BioGRID) [PMID 30804502]; AGPAT2 (BioGRID) [PMID 30804502]; AGR2 (BioGRID) [PMID 30575818]; AHCTF1 (BioGRID) [PMID 30804502]; AHCYL1 (BioGRID) [PMID 35831314]; AHDC1 (BioGRID) [PMID 30804502]; AHNAK (BioGRID) [PMID 27248496, 30804502]; AHSA1 (IntAct) [PMID 24502978]; AIMP1 (BioGRID) [PMID 27248496]; AIMP2 (BioGRID) [PMID 30804502]; AKAP12 (BIND) [PMID 15688035]; AKAP8 (BioGRID) [PMID 30804502]; AKTIP (BioGRID) [PMID 27512140]; ALDH8A1 (BIND) [PMID 15688035]; ALYREF (BioGRID) [PMID 30804502]; ANAPC1 (BioGRID) [PMID 27248496, 30804502]; ANAPC10 (BioGRID) [PMID 30804502]; ANAPC15 (BioGRID) [PMID 30804502]; ANAPC16 (BioGRID) [PMID 30804502]; ANAPC2 (BioGRID) [PMID 30804502]; ANAPC5 (BioGRID) [PMID 30804502].
H4C12 interacts with ANAPC7 (BioGRID) [PMID 27248496, 30804502]; ANKRD11 (BioGRID) [PMID 30804502]; ANLN (BioGRID) [PMID 31586073]; ANP32A (BioGRID) [PMID 11163245, 15136563]; ANP32B (BioGRID) [PMID 18039846]; ANP32E (IntAct/BioGRID) [PMID 24463511, 27248496]; ANXA2 (BioGRID) [PMID 30804502]; AP2A1 (BioGRID) [PMID 30804502]; AP3B1 (BioGRID) [PMID 27248496]; APOBEC3C (BioGRID) [PMID 27248496]; APP (BioGRID) [PMID 21832049]; APTX (BioGRID) [PMID 30804502]; AR (BioGRID) [PMID 32814769]; ARAF (BioGRID) [PMID 29777862]; ARFIP1 (BioGRID) [PMID 22863883]; ARGLU1 (BioGRID) [PMID 30804502]; ARHGAP11A (BioGRID) [PMID 30804502]; ARHGAP24 (BioGRID) [PMID 36168627]; ARID1A (BioGRID) [PMID 27248496, 30804502]; ARID2 (BioGRID) [PMID 27248496]; ARID4A (BioGRID) [PMID 22247551, 30804502]; ARID4B (BioGRID) [PMID 30804502]; ARID5B (BioGRID) [PMID 30804502]; ARIH2 (BioGRID) [PMID 31253590]; ARL2 (BioGRID) [PMID 35844135].
H4C12 interacts with ARL6IP4 (BioGRID) [PMID 30804502]; ARL6IP6 (BioGRID) [PMID 30804502]; ARMC12 (BioGRID) [PMID 30026490]; ARNT (BioGRID) [PMID 30804502]; ARPC4 (BIND) [PMID 15688037]; ARRB1 (IntAct/BioGRID) [PMID 17620599]; ASB16 (BioGRID) [PMID 24337577]; ASB9 (BioGRID) [PMID 24337577]; ASF1A (BIND/IntAct/DIP/BioGRID) [PMID 15664198, 19862764, 20393127, 21724829, 22407294, 23075851 and 8 more]; ASF1B (IntAct/DIP/BioGRID) [PMID 20953179, 23075851, 24981860, 26167883, 28514442, 33961781 and 1 more]; ASH2L (BioGRID) [PMID 27248496, 30804502]; ASPH (BioGRID) [PMID 30804502]; ASXL1 (BioGRID) [PMID 36180891]; ASXL2 (BioGRID) [PMID 11742995, 17925393, 23431171, 26625199, 30804502, 36180891]; ASXL3 (BioGRID) [PMID 36180891]; ATAD2 (IntAct/BioGRID) [PMID 20855524, 24502978]; ATAD3A (BioGRID) [PMID 30804502]; ATAD5 (BioGRID) [PMID 27248496, 30804502]; ATF1 (BioGRID) [PMID 25192599, 30804502]; ATF2 (BioGRID) [PMID 30804502]; ATF3 (BioGRID) [PMID 30804502]; ATF7 (BioGRID) [PMID 30804502]; ATG5 (BioGRID) [PMID 33024031]; ATOH1 (IntAct) [PMID 25490446]; ATP1A1 (BioGRID) [PMID 27248496].
H4C12 interacts with ATP1A2 (IntAct/BioGRID) [PMID 28514442]; ATP1A4 (IntAct/BioGRID) [PMID 28514442]; ATP2A1 (IntAct/BioGRID) [PMID 28514442]; ATP2A2 (BioGRID) [PMID 30804502]; ATP5F1A (BioGRID) [PMID 30804502]; ATP5F1B (BioGRID) [PMID 30804502]; ATP5F1C (BioGRID) [PMID 30804502]; ATP5F1D (BioGRID) [PMID 30804502]; ATP5PD (BioGRID) [PMID 30804502]; ATP5PF (BioGRID) [PMID 30804502]; ATP5PO (BIND/BioGRID) [PMID 15345777, 30804502]; ATR (BioGRID) [PMID 30804502]; ATRX (IntAct/BioGRID) [PMID 23329831, 28514442, 30804502, 33961781]; ATXN7L2 (BioGRID) [PMID 30804502]; ATXN7L3 (BioGRID) [PMID 30804502]; AUP1 (BioGRID) [PMID 30804502]; AURKA (BioGRID) [PMID 30804502]; AURKB (BioGRID) [PMID 31586073]; BABAM1 (BioGRID) [PMID 30804502]; BABAM2 (BioGRID) [PMID 30804502]; BACH1 (BioGRID) [PMID 30804502]; BAG1 (BioGRID) [PMID 34428256]; BAG2 (BioGRID) [PMID 30804502]; BAGE3 (BIND) [PMID 15345777]; BANF1 (BioGRID) [PMID 30804502].
H4C12 interacts with BANP (BioGRID) [PMID 30804502]; BAP1 (BioGRID) [PMID 30804502, 35446349]; BARD1 (BioGRID) [PMID 30804502]; BASP1 (BioGRID) [PMID 27248496]; BAZ1A (BioGRID) [PMID 25533843, 27248496, 30804502]; BAZ1B (BioGRID) [PMID 30804502]; BAZ2A (BioGRID) [PMID 16085498, 30804502]; BAZ2B (BioGRID) [PMID 30804502]; BBX (BioGRID) [PMID 30804502]; BCAS2 (BioGRID) [PMID 30804502]; BCLAF1 (BioGRID) [PMID 30804502]; BCOR (BioGRID) [PMID 30804502]; BCORL1 (BioGRID) [PMID 30804502]; BEND3 (BioGRID) [PMID 30804502]; BHLHE40 (BioGRID) [PMID 30804502]; BIRC3 (BioGRID) [PMID 30948266]; BLM (BioGRID) [PMID 30804502]; BMAL1 (BioGRID) [PMID 30804502]; BMI1 (IntAct/BioGRID) [PMID 20601937, 24457600]; BPTF (IntAct/BioGRID) [PMID 21596426, 30804502]; BRCA1 (IntAct/BioGRID) [PMID 16628214, 30804502]; BRCC3 (BioGRID) [PMID 30804502]; BRD2 (BIND/IntAct/BioGRID) [PMID 14731392, 15688035, 17148447, 19766566, 20709061, 27248496 and 2 more]; BRD3 (BioGRID) [PMID 27248496, 30554943, 30804502]; BRD4 (IntAct/DIP/BioGRID) [PMID 12840145, 18500820, 19766566, 24361270, 24525235, 27248496 and 4 more].
H4C12 interacts with BRD7 (IntAct/BioGRID) [PMID 12489984, 27248496]; BRD8 (IntAct/BioGRID) [PMID 24463511, 30804502]; BRIX1 (BioGRID) [PMID 30804502]; BRMS1 (BioGRID) [PMID 30804502]; BRMS1L (BioGRID) [PMID 27248496, 30804502]; BRPF1 (IntAct) [PMID 25281266]; BRWD1 (BIND) [PMID 15345777]; BRWD3 (BioGRID) [PMID 31753913]; BTF3 (BioGRID) [PMID 33644029]; BTRC (BioGRID) [PMID 36199071]; BUB3 (BioGRID) [PMID 30804502]; BUD31 (BioGRID) [PMID 30804502]; C12orf43 (BioGRID) [PMID 30804502]; C14orf93 (BioGRID) [PMID 30804502]; C16orf87 (BioGRID) [PMID 30804502]; C17orf49 (BioGRID) [PMID 30804502]; C19orf53 (BioGRID) [PMID 30804502]; C1orf174 (BioGRID) [PMID 30804502]; C7orf50 (BioGRID) [PMID 30804502]; CABIN1 (BioGRID) [PMID 30804502]; CACNB3 (BIND) [PMID 15616580]; CACTIN (BioGRID) [PMID 30804502]; CAGE1 (BIND) [PMID 15688035]; CALM1 (BioGRID) [PMID 27248496, 30804502]; CALM2 (BioGRID) [PMID 27248496, 30804502].
H4C12 interacts with CALM3 (BioGRID) [PMID 27248496, 30804502]; CALR (BioGRID) [PMID 35831314]; CAMK2A (IntAct/BioGRID) [PMID 31980649]; CAMK2D (BioGRID) [PMID 27248496]; CAND1 (BioGRID) [PMID 21145461]; CARS1 (BioGRID) [PMID 22863883]; CASP8AP2 (BioGRID) [PMID 30804502]; CASZ1 (BioGRID) [PMID 30804502]; CBL (BioGRID) [PMID 36470425]; CBLL1 (BioGRID) [PMID 30804502]; CBX1 (IntAct/BioGRID) [PMID 21888893, 24981860, 27248496]; CBX2 (IntAct/BioGRID) [PMID 21282530]; CBX3 (IntAct/DIP/BioGRID) [PMID 14578449, 21531907, 21888893, 24981860, 27248496, 30804502]; CBX4 (BioGRID) [PMID 21282530, 30804502]; CBX5 (IntAct/DIP/BioGRID) [PMID 11336697, 15306854, 18404153, 21531907, 21888893, 24981860 and 3 more]; CBX6 (IntAct) [PMID 21282530]; CBX7 (BioGRID) [PMID 16537902]; CBX8 (IntAct/DIP/BioGRID) [PMID 21282530, 21531907, 30804502]; CCAR1 (BioGRID) [PMID 30804502]; CCAT1 (BioGRID) [PMID 34431227]; CCDC12 (BioGRID) [PMID 30804502]; CCDC14 (BIND) [PMID 15688037]; CCDC8 (BioGRID) [PMID 24711643]; CCDC86 (BioGRID) [PMID 27248496, 30804502]; CCN2 (BIND) [PMID 15688035].
H4C12 interacts with CCNA2 (BIND) [PMID 15616580]; CCNB2 (BioGRID) [PMID 30804502]; CCND2 (BIND) [PMID 15616580]; CCNF (BioGRID) [PMID 33729478, 36114006]; CCT2 (BioGRID) [PMID 27248496]; CD247 (IntAct) [PMID 24502978]; CD2BP2 (BioGRID) [PMID 30804502]; CDAN1 (BioGRID) [PMID 24981860]; CDC16 (BioGRID) [PMID 27248496, 30804502]; CDC23 (BioGRID) [PMID 27248496, 30804502]; CDC26 (BioGRID) [PMID 30804502]; CDC27 (BioGRID) [PMID 30804502]; CDC40 (BioGRID) [PMID 30804502]; CDC5L (BioGRID) [PMID 30804502]; CDC6 (BioGRID) [PMID 30804502]; CDC73 (BioGRID) [PMID 30804502]; CDCA2 (BioGRID) [PMID 30804502]; CDCA3 (BIND) [PMID 15616580]; CDCA5 (BioGRID) [PMID 30804502]; CDCA7L (BioGRID) [PMID 30804502]; CDK1 (BioGRID) [PMID 21840486]; CDK13 (BioGRID) [PMID 30804502]; CDK2 (BioGRID) [PMID 21840486]; CDK2AP1 (BioGRID) [PMID 30804502]; CDK4 (BIND) [PMID 15616580].
H4C12 interacts with CDK5RAP2 (BioGRID) [PMID 29162697]; CDK7 (BioGRID) [PMID 36042349]; CDK9 (BioGRID) [PMID 26209609]; CDKAL1 (BioGRID) [PMID 30804502]; CDKN1A (BIND) [PMID 15688035, 15710329, 15765097]; CDKN1B (BIND) [PMID 15616580]; CDY2A (IntAct/BioGRID) [PMID 24981860]; CDY2B (IntAct/BioGRID) [PMID 24981860]; CDYL (BioGRID) [PMID 30804502]; CEBPA (BioGRID) [PMID 30804502]; CEBPB (BioGRID) [PMID 30804502]; CEBPD (BioGRID) [PMID 30804502]; CEBPG (BioGRID) [PMID 30804502]; CEBPZ (BioGRID) [PMID 30804502]; CELF1 (BioGRID) [PMID 27248496, 30804502]; CENPA (IntAct/DIP/BioGRID) [PMID 15009096, 16622419, 19410544, 20080577, 20739937, 21478274 and 5 more]; CENPE (BIND) [PMID 15616580]; CENPF (BioGRID) [PMID 30804502]; CENPQ (IntAct/BioGRID) [PMID 26496610]; CENPS (BioGRID) [PMID 30804502]; CENPV (BioGRID) [PMID 30804502]; CENPX (BioGRID) [PMID 30804502]; CEP250 (BioGRID) [PMID 23443559]; CEP290 (BioGRID) [PMID 30804502]; CEP57 (BioGRID) [PMID 23443559].
H4C12 interacts with CERS2 (BioGRID) [PMID 30804502]; CETN2 (BioGRID) [PMID 27248496, 30804502]; CFAP298 (BIND) [PMID 15345777]; CFAP300 (IntAct/BioGRID) [PMID 30021884]; CFLAR (IntAct) [PMID 24502978]; CFTR (IntAct) [PMID 29924966, 36012204]; CGAS (BIND) [PMID 15688035]; CHAF1A (IntAct/BioGRID) [PMID 21724829, 22228774, 24981860, 28514442, 30804502, 33961781 and 1 more]; CHAF1B (IntAct/BioGRID) [PMID 21724829, 24981860, 28514442, 30804502, 33961781, 35831314]; CHAMP1 (IntAct/BioGRID) [PMID 24981860, 27248496, 30804502]; CHCHD1 (BioGRID) [PMID 32877691]; CHD1L (BioGRID) [PMID 30804502]; CHD2 (BioGRID) [PMID 30804502]; CHD3 (BioGRID) [PMID 27248496, 28977666, 30804502]; CHD4 (BioGRID) [PMID 28977666, 30804502, 32251276, 32744500]; CHD6 (BioGRID) [PMID 30804502]; CHD7 (BioGRID) [PMID 27248496, 30804502]; CHD8 (BioGRID) [PMID 27248496]; CHD9 (BioGRID) [PMID 27248496]; CHERP (BioGRID) [PMID 30804502]; CHMP4B (BioGRID) [PMID 31586073]; CHRAC1 (BioGRID) [PMID 30804502]; CHTOP (BioGRID) [PMID 30804502]; CIC (BioGRID) [PMID 29844126, 30804502]; CIITA (BIND) [PMID 15502823].
H4C12 interacts with CIT (BioGRID) [PMID 31586073]; CITED2 (BIND) [PMID 15688035]; CIZ1 (BioGRID) [PMID 30804502]; CKAP2 (BioGRID) [PMID 30804502]; CKAP4 (BioGRID) [PMID 30804502, 34079125]; CKAP5 (BioGRID) [PMID 30804502]; CLASP2 (BIND) [PMID 15688037]; CLASRP (BioGRID) [PMID 30804502]; CLN6 (BioGRID) [PMID 30804502]; CLOCK (BioGRID) [PMID 30804502]; CLU (BIND) [PMID 15765097]; CMAS (BioGRID) [PMID 30804502]; CMTR1 (BioGRID) [PMID 30320910]; CNGB3 (BIND) [PMID 15765097]; CNOT1 (BioGRID) [PMID 27248496]; CNR1 (BIND) [PMID 15688035]; COIL (BioGRID) [PMID 30804502]; COL23A1 (IntAct/BioGRID) [PMID 30021884]; COPA (BioGRID) [PMID 30804502]; COPB1 (BioGRID) [PMID 27248496]; COPE (BioGRID) [PMID 27248496]; COPRS (IntAct/BioGRID) [PMID 18404153]; COPS2 (BioGRID) [PMID 17339334]; COPS5 (BioGRID) [PMID 21145461]; COX5A (BioGRID) [PMID 30804502].
H4C12 interacts with CPSF1 (BioGRID) [PMID 30804502]; CPSF2 (BioGRID) [PMID 27248496, 30804502]; CPSF3 (BioGRID) [PMID 30804502]; CPSF4 (BioGRID) [PMID 30804502]; CPSF7 (BioGRID) [PMID 30804502]; CPT1A (BioGRID) [PMID 30804502]; CRB2 (BioGRID) [PMID 17190600]; CREB1 (BioGRID) [PMID 30804502]; CREB3L2 (BioGRID) [PMID 30804502]; CREBBP (IntAct/DIP/BioGRID) [PMID 10097092, 11163245, 12566391, 12665567, 14720327, 15005629 and 4 more]; CREM (BioGRID) [PMID 30804502]; CRY1 (IntAct) [PMID 23133559]; CRYZL1 (BIND) [PMID 15345777]; CSE1L (BioGRID) [PMID 27248496]; CSTF2 (BioGRID) [PMID 30804502]; CTAG2 (BIND) [PMID 15765097]; CTBP1 (IntAct) [PMID 31041561]; CTCF (BioGRID) [PMID 30804502]; CTDP1 (BioGRID) [PMID 35831314]; CTDSPL (BIND) [PMID 15688037]; CTDSPL2 (BioGRID) [PMID 30804502]; CTNNB1 (BioGRID) [PMID 27684187]; CTNNBL1 (BioGRID) [PMID 21385873]; CTR9 (BioGRID) [PMID 30804502]; CUL1 (BioGRID) [PMID 22863883, 30804502].
H4C12 interacts with CUL2 (BioGRID) [PMID 21145461]; CUL3 (BioGRID) [PMID 21145461, 35563538]; CUL4A (BioGRID) [PMID 30804502]; CUL4B (BioGRID) [PMID 28225217]; CUL5 (BioGRID) [PMID 21145461]; CUL7 (BioGRID) [PMID 24711643]; CUL9 (BioGRID) [PMID 33705438]; CUX1 (BioGRID) [PMID 27248496, 30804502]; CWC15 (BioGRID) [PMID 30804502]; CXCL10 (BIND) [PMID 15616580]; CXCL8 (BIND) [PMID 15616580]; CXXC1 (BioGRID) [PMID 18082152, 30804502]; CXXC5 (BioGRID) [PMID 30804502]; CYLD (BioGRID) [PMID 27591049]; CYP17A1 (IntAct) [PMID 22927646]; DAG1 (IntAct) [PMID 30914516]; DAXX (IntAct/DIP/BioGRID) [PMID 12140263, 19862764, 21724829, 23075851, 23142979, 24981860 and 6 more]; DBN1 (BioGRID) [PMID 27248496]; DCLRE1A (BioGRID) [PMID 30804502]; DCLRE1B (BioGRID) [PMID 30804502]; DCN (BIND) [PMID 15616580]; DCTN1 (BioGRID) [PMID 27248496]; DDA1 (BioGRID) [PMID 37689310]; DDB1 (IntAct/BioGRID) [PMID 27248496, 30804502, 31142837]; DDB2 (IntAct/BioGRID) [PMID 27248496, 30804502, 31142837].
H4C12 interacts with DDOST (BioGRID) [PMID 30804502]; DDRGK1 (BioGRID) [PMID 32807901]; DDX1 (BioGRID) [PMID 27248496]; DDX11 (BIND) [PMID 15616580]; DDX17 (BioGRID) [PMID 30804502]; DDX18 (BioGRID) [PMID 30804502]; DDX21 (BioGRID) [PMID 30804502]; DDX23 (BioGRID) [PMID 30804502]; DDX24 (BioGRID) [PMID 27248496, 30804502, 35864588]; DDX39B (BioGRID) [PMID 30804502]; DDX3X (IntAct/BioGRID) [PMID 22810585, 30804502]; DDX41 (BioGRID) [PMID 30804502]; DDX42 (BioGRID) [PMID 30804502]; DDX46 (BioGRID) [PMID 30804502]; DDX47 (BioGRID) [PMID 30804502]; DDX5 (BioGRID) [PMID 30804502]; DDX50 (BioGRID) [PMID 30804502]; DDX51 (BioGRID) [PMID 30804502]; DDX52 (BioGRID) [PMID 27248496, 30804502]; DDX54 (BioGRID) [PMID 30804502]; DDX56 (BioGRID) [PMID 30804502]; DEAF1 (BioGRID) [PMID 30804502]; DEK (IntAct/BioGRID) [PMID 12140263, 16696975, 30804502]; DENND3 (IntAct/BioGRID) [PMID 30021884]; DENND6A (BioGRID) [PMID 34079125].
H4C12 interacts with DENR (BioGRID) [PMID 27248496]; DERL1 (BioGRID) [PMID 28137758, 30804502]; DHCR24 (BioGRID) [PMID 30804502]; DHFR2 (BioGRID) [PMID 34079125]; DHX15 (BioGRID) [PMID 30804502]; DHX33 (BioGRID) [PMID 30804502]; DHX38 (BioGRID) [PMID 30804502]; DHX8 (BioGRID) [PMID 30804502]; DHX9 (IntAct/BioGRID) [PMID 24502978, 27248496, 30804502]; DIDO1 (BioGRID) [PMID 30804502]; DKC1 (BioGRID) [PMID 27248496, 30804502]; DLGAP5 (BioGRID) [PMID 30804502]; DMAP1 (IntAct/BioGRID) [PMID 24463511, 30804502]; DNAJA1 (BioGRID) [PMID 27248496, 30804502]; DNAJA2 (IntAct/BioGRID) [PMID 19862764, 27248496, 30804502]; DNAJA3 (BioGRID) [PMID 30804502]; DNAJC1 (BioGRID) [PMID 30804502]; DNAJC19 (BioGRID) [PMID 30804502]; DNAJC28 (BIND) [PMID 15345777]; DNAJC9 (BioGRID) [PMID 19862764, 27248496, 30804502, 33957083, 35271311]; DNASE1L3 (IntAct) [PMID 24502978]; DNHD1 (IntAct) [PMID 24502978]; DNM2 (BioGRID) [PMID 27248496]; DNMT1 (IntAct/BioGRID) [PMID 30021884, 30804502]; DNMT3L (BioGRID) [PMID 17687327].
H4C12 interacts with DNTTIP1 (BioGRID) [PMID 30804502]; DNTTIP2 (BioGRID) [PMID 12786946, 30804502]; DOCK5 (BioGRID) [PMID 30804502]; DPF2 (BioGRID) [PMID 28533407, 29429572]; DPF3 (IntAct) [PMID 18765789]; DPM1 (BioGRID) [PMID 30804502]; DPY30 (BioGRID) [PMID 27248496, 30804502]; DR1 (BioGRID) [PMID 30804502]; DSCAM (BIND) [PMID 15345777]; DSP (BioGRID) [PMID 30804502]; DST (BioGRID) [PMID 30804502]; DTX2 (IntAct/BioGRID) [PMID 30021884]; DTX3L (BioGRID) [PMID 19818714]; DYNC1I2 (BioGRID) [PMID 27248496]; DYNLL1 (BioGRID) [PMID 30804502]; DYRK1A (BioGRID) [PMID 10644696]; E2F6 (BioGRID) [PMID 30804502]; E4F1 (BioGRID) [PMID 30804502]; EBAG9 (BIND) [PMID 15765097]; EBNA1BP2 (BioGRID) [PMID 30804502]; ECT2 (BioGRID) [PMID 31586073]; EDC4 (BioGRID) [PMID 27248496]; EEA1 (BioGRID) [PMID 27248496]; EED (BioGRID) [PMID 24457600, 30804502]; EEF1A1 (BIND) [PMID 15688035].
H4C12 interacts with EEF1E1 (BioGRID) [PMID 30804502]; EEF1G (IntAct) [PMID 24502978]; EFTUD2 (BioGRID) [PMID 28515276, 30804502]; EGFR (IntAct) [PMID 24189400]; EHMT1 (BioGRID) [PMID 30804502, 33961781]; EHMT2 (BioGRID) [PMID 30804502, 33961781]; EI24 (BioGRID) [PMID 30804502]; EID1 (BioGRID) [PMID 11964378]; EIF3E (BioGRID) [PMID 27248496]; EIF3L (BioGRID) [PMID 35831314]; EIF4A3 (IntAct/BioGRID) [PMID 23084401, 27248496, 30804502]; EIF4B (BioGRID) [PMID 29228324]; EIF4G2 (BioGRID) [PMID 30804502]; EIF5A (IntAct) [PMID 24502978]; EIF6 (BioGRID) [PMID 30804502]; ELAVL1 (BioGRID) [PMID 30804502]; ELF2 (BioGRID) [PMID 30804502]; ELF4 (BioGRID) [PMID 30804502]; ELK4 (IntAct/BioGRID) [PMID 31980649]; ELOB (BioGRID) [PMID 30804502]; ELOC (BioGRID) [PMID 30804502]; ELOVL1 (BioGRID) [PMID 30804502]; ELP3 (BioGRID) [PMID 11818576]; EMD (BioGRID) [PMID 30804502]; EME1 (BioGRID) [PMID 30804502].
H4C12 interacts with EMSY (BioGRID) [PMID 30804502]; EMX2 (IntAct/BioGRID) [PMID 30021884]; ENO2 (BIND) [PMID 15616580]; ENPP2 (BIND) [PMID 15765097]; ENY2 (BioGRID) [PMID 30804502]; EP300 (BIND/BioGRID) [PMID 8945521, 10607594, 11163245, 11689053, 11689448, 11691934 and 33 more]; EP400 (IntAct/BioGRID) [PMID 24463511, 27248496, 30804502]; EPB41L2 (BioGRID) [PMID 27248496]; EPC1 (IntAct/BioGRID) [PMID 24463511, 30804502]; EPC2 (IntAct/BioGRID) [PMID 24463511, 30804502]; EPHA3 (BIND) [PMID 15688037]; EPN1 (BioGRID) [PMID 35271311]; EPOP (BioGRID) [PMID 30804502]; EPPK1 (BioGRID) [PMID 27248496]; EPRS1 (BioGRID) [PMID 27248496, 30804502]; EPS15 (BioGRID) [PMID 19380743]; ERC1 (BIND) [PMID 15616580]; ERCC6 (BioGRID) [PMID 11003660]; ERF (BioGRID) [PMID 30804502]; ERH (BioGRID) [PMID 27248496, 30804502]; ESCO1 (BioGRID) [PMID 30804502]; ESR2 (IntAct/BioGRID) [PMID 21182203, 21951318]; ESYT2 (BioGRID) [PMID 30804502]; ETAA1 (IntAct/BioGRID) [PMID 26496610]; EVA1C (BIND) [PMID 15345777].
H4C12 interacts with EWSR1 (IntAct/BioGRID) [PMID 24502978, 30804502]; EXO1 (BioGRID) [PMID 30804502, 32966758]; EXOC2 (BioGRID) [PMID 27248496]; EXOC3 (BioGRID) [PMID 27248496]; EXOC4 (BioGRID) [PMID 27248496]; EXOC7 (BioGRID) [PMID 27248496]; EXOSC1 (BioGRID) [PMID 30804502]; EXOSC10 (BioGRID) [PMID 30804502]; EXOSC2 (BioGRID) [PMID 30804502]; EXOSC3 (BioGRID) [PMID 30804502]; EXOSC4 (BioGRID) [PMID 30804502]; EXOSC6 (BioGRID) [PMID 30804502]; EXT1 (BIND) [PMID 15765097]; EYA4 (BioGRID) [PMID 30804502]; EZH2 (BioGRID) [PMID 24457600, 27248496, 30804502, 36517590]; EZR (BIND) [PMID 15688035]; FA2H (BioGRID) [PMID 30804502]; FAAP24 (BioGRID) [PMID 30804502]; FADS1 (BioGRID) [PMID 30804502]; FAF1 (BioGRID) [PMID 22863883]; FANCA (BioGRID) [PMID 30804502]; FANCD2 (BioGRID) [PMID 22828868, 31180492]; FANCM (BioGRID) [PMID 30804502]; FAU (BioGRID) [PMID 30804502]; FBL (BioGRID) [PMID 27248496, 30804502].
H4C12 interacts with FBP1 (BioGRID) [PMID 32041737]; FBXL6 (BioGRID) [PMID 30804502]; FBXO11 (BioGRID) [PMID 30804502]; FBXO28 (BioGRID) [PMID 30804502]; FBXO6 (BioGRID) [PMID 22268729]; FBXO8 (BIND) [PMID 15616580]; FBXW7 (BioGRID) [PMID 33658012]; FEN1 (DIP) [PMID 26751069]; FGF2 (BIND) [PMID 15616580]; FGFR1 (BIND) [PMID 15765097]; FH (IntAct/DIP/BioGRID) [PMID 26237645]; FHIT (BIND) [PMID 15688037]; FHL2 (BioGRID) [PMID 30804502]; FIP1L1 (BioGRID) [PMID 30804502]; FIZ1 (BioGRID) [PMID 30804502]; FKBP11 (BioGRID) [PMID 30804502]; FKBP14 (IntAct/BioGRID) [PMID 19862764]; FLYWCH1 (BioGRID) [PMID 30804502]; FMR1 (BioGRID) [PMID 30804502]; FN1 (BioGRID) [PMID 19738201]; FNBP4 (BioGRID) [PMID 30804502]; FNDC3A (BioGRID) [PMID 32963011]; FOLR1 (BioGRID) [PMID 34185411]; FOS (BioGRID) [PMID 30804502]; FOSL1 (BioGRID) [PMID 30804502].
H4C12 interacts with FOSL2 (BioGRID) [PMID 30804502]; FOXC1 (BioGRID) [PMID 30804502]; FOXK1 (BioGRID) [PMID 30804502]; FOXK2 (BioGRID) [PMID 30804502]; FOXL2 (BioGRID) [PMID 30804502]; FOXO1 (BioGRID) [PMID 36964488]; FOXO3 (BIND) [PMID 15688035]; FOXP4 (BIND) [PMID 15688035]; FRG1 (BioGRID) [PMID 30804502]; FTSJ3 (BioGRID) [PMID 30804502]; FUBP3 (BioGRID) [PMID 30804502]; FUS (IntAct/BioGRID) [PMID 25192599, 27460707, 30804502]; FYTTD1 (BioGRID) [PMID 30804502]; G2E3 (BioGRID) [PMID 30804502]; GABARAP (IntAct) [PMID 20562859]; GABARAPL1 (IntAct) [PMID 20562859]; GABARAPL2 (IntAct) [PMID 20562859]; GAP43 (BIND/BioGRID) [PMID 15688037, 33961781]; GAPDH (BIND/IntAct) [PMID 15616580, 25417112]; GAR1 (BioGRID) [PMID 30804502]; GARS1 (BioGRID) [PMID 22863883]; GART (BIND) [PMID 15345777]; GATA2 (BioGRID) [PMID 30804502]; GATA6 (BioGRID) [PMID 30804502]; GATAD1 (BioGRID) [PMID 30804502].
H4C12 interacts with GATAD2A (BioGRID) [PMID 16415179, 30804502]; GATAD2B (BioGRID) [PMID 16415179, 30804502]; GCG (BioGRID) [PMID 30713523]; GET1 (BIND) [PMID 15345777]; GFPT1 (BioGRID) [PMID 22863883]; GJA1 (BIND) [PMID 15688035]; GJB1 (BIND) [PMID 15616580]; GLDC (BioGRID) [PMID 34244482]; GLI1 (IntAct) [PMID 25490446]; GLYR1 (BioGRID) [PMID 30804502]; GNAS (BioGRID) [PMID 33961781]; GNB2 (BioGRID) [PMID 23326349]; GNL3 (BioGRID) [PMID 30804502]; GOSR1 (BioGRID) [PMID 30804502]; GPATCH1 (BioGRID) [PMID 30804502]; GPATCH4 (BioGRID) [PMID 30804502]; GPATCH8 (BioGRID) [PMID 30804502]; GPS2 (BioGRID) [PMID 30804502]; GRB2 (IntAct/BioGRID) [PMID 12577067, 19380743, 31980649]; GRWD1 (BioGRID) [PMID 30804502]; GSG1 (BIND) [PMID 15616580]; GSK3A (IntAct/BioGRID) [PMID 30824926]; GSK3B (IntAct/BioGRID) [PMID 30824926]; GSTP1 (BIND) [PMID 15765097]; GTF2E2 (BIND) [PMID 15765097].
H4C12 interacts with GTF2I (BioGRID) [PMID 27248496, 30804502]; GTF2IRD1 (BioGRID) [PMID 30804502]; GTF3C1 (BioGRID) [PMID 27248496, 30804502]; GTF3C2 (BioGRID) [PMID 30804502]; GTF3C3 (BioGRID) [PMID 27248496]; GTF3C4 (BioGRID) [PMID 27248496, 30804502]; GTF3C5 (BioGRID) [PMID 30804502]; GTPBP4 (BioGRID) [PMID 30804502]; H1-0 (BioGRID) [PMID 30804502, 35271311]; H1-1 (IntAct/BioGRID) [PMID 30021884]; H1-10 (BioGRID) [PMID 30804502]; H1-2 (IntAct/BioGRID) [PMID 27248496, 30021884, 30804502]; H1-4 (IntAct/BioGRID) [PMID 17540172, 30804502]; H1-5 (IntAct/BioGRID) [PMID 30021884, 30804502]; H1-6 (BioGRID) [PMID 30804502]; H2AC1 (IntAct) [PMID 27992841]; H2AC11 (IntAct/BioGRID) [PMID 24463511, 33961781]; H2AC12 (IntAct/DIP) [PMID 26237645, 30021884]; H2AC13 (IntAct/BioGRID) [PMID 24463511, 33961781]; H2AC14 (IntAct/BioGRID) [PMID 30021884]; H2AC15 (IntAct/BioGRID) [PMID 24463511, 33961781]; H2AC16 (IntAct/BioGRID) [PMID 24463511, 33961781]; H2AC17 (IntAct/BioGRID) [PMID 24463511, 33961781]; H2AC18 (BioGRID) [PMID 27248496]; H2AC19 (BioGRID) [PMID 27248496].
H4C12 interacts with H2AC20 (BioGRID) [PMID 8598932, 14578449, 22467210, 33961781]; H2AC21 (IntAct/BioGRID) [PMID 27248496, 30021884, 33961781]; H2AC25 (BioGRID) [PMID 30804502]; H2AC4 (IntAct/DIP/BioGRID) [PMID 20498094, 21743476, 27248496, 29643506, 30021884, 30287617 and 3 more]; H2AC6 (BIND) [PMID 15688035]; H2AC7 (IntAct/BioGRID) [PMID 27992841, 30804502]; H2AC8 (IntAct/DIP/BioGRID) [PMID 20498094, 21743476, 27248496, 29643506, 30021884, 30287617 and 3 more]; H2AX (IntAct/BioGRID) [PMID 16522924, 18285460, 20000738, 20224553, 24981860, 26095369 and 5 more]; H2AZ1 (BIND/IntAct/DIP/BioGRID) [PMID 11101893, 22493515, 24463511, 26237645, 27248496, 35271311]; H2AZ2 (IntAct/BioGRID) [PMID 24502978, 30804502]; H2BC1 (IntAct) [PMID 27992841]; H2BC10 (IntAct/DIP/BioGRID) [PMID 24463511, 26237645, 27992841, 34079125]; H2BC11 (BIND/IntAct/DIP/BioGRID) [PMID 15688035, 20498094, 21743476, 24981860, 27248496, 29643506 and 3 more]; H2BC12 (BioGRID) [PMID 27248496, 30804502]; H2BC12L (IntAct/BioGRID) [PMID 30021884]; H2BC13 (BIND/IntAct/BioGRID) [PMID 15688035, 30021884]; H2BC14 (IntAct/BioGRID) [PMID 30021884, 30804502, 35831314]; H2BC15 (BioGRID) [PMID 30804502]; H2BC17 (BioGRID) [PMID 27248496, 33961781]; H2BC18 (IntAct/BioGRID) [PMID 30021884]; H2BC20P (IntAct/BioGRID) [PMID 30021884]; H2BC21 (IntAct/BioGRID) [PMID 14578449, 30021884, 35271311]; H2BC3 (DIP/BioGRID) [PMID 25533843, 26237645, 27248496, 35938192]; H2BC4 (IntAct/DIP/BioGRID) [PMID 24463511, 26237645, 27992841, 34079125]; H2BC5 (IntAct/BioGRID) [PMID 27248496, 30021884, 30804502, 33961781].
H4C12 interacts with H2BC6 (IntAct/DIP/BioGRID) [PMID 24463511, 26237645, 27992841, 34079125]; H2BC7 (IntAct/DIP/BioGRID) [PMID 24463511, 26237645, 27992841, 34079125]; H2BC8 (IntAct/DIP/BioGRID) [PMID 24463511, 26237645, 27992841, 34079125]; H2BC9 (IntAct/BioGRID) [PMID 30021884, 30804502]; H3-3A (IntAct/DIP/BioGRID) [PMID 14718166, 21596426, 21724829, 23075851, 23142979, 24183680 and 8 more]; H3-3B (IntAct/DIP/BioGRID) [PMID 14718166, 21596426, 21724829, 23075851, 23142979, 24183680 and 8 more]; H3-4 (IntAct/DIP/BioGRID) [PMID 20498094, 20953179, 30021884]; H3-7 (BioGRID) [PMID 30021884, 33961781]; H3C1 (IntAct/DIP/BioGRID) [PMID 8598932, 12079350, 14578449, 14718166, 16622419, 18571423 and 25 more]; H3C10 (IntAct/DIP/BioGRID) [PMID 8598932, 12079350, 14578449, 14718166, 16622419, 18571423 and 25 more]; H3C11 (IntAct/DIP/BioGRID) [PMID 8598932, 12079350, 14578449, 14718166, 16622419, 18571423 and 25 more]; H3C12 (IntAct/DIP/BioGRID) [PMID 8598932, 12079350, 14578449, 14718166, 16622419, 18571423 and 25 more]; H3C13 (IntAct/DIP/BioGRID) [PMID 21596426, 23075851, 26167883, 27248496, 29104064, 30021884 and 1 more]; H3C14 (IntAct/DIP/BioGRID) [PMID 21596426, 23075851, 26167883, 27248496, 29104064, 30021884 and 1 more]; H3C15 (IntAct/DIP/BioGRID) [PMID 21596426, 23075851, 26167883, 27248496, 29104064, 30021884 and 1 more]; H3C2 (IntAct/DIP/BioGRID) [PMID 8598932, 12079350, 14578449, 14718166, 16622419, 18571423 and 25 more]; H3C3 (IntAct/DIP/BioGRID) [PMID 8598932, 12079350, 14578449, 14718166, 16622419, 18571423 and 25 more]; H3C4 (IntAct/DIP/BioGRID) [PMID 8598932, 12079350, 14578449, 14718166, 16622419, 18571423 and 25 more]; H3C6 (IntAct/DIP/BioGRID) [PMID 8598932, 12079350, 14578449, 14718166, 16622419, 18571423 and 25 more]; H3C7 (IntAct/DIP/BioGRID) [PMID 8598932, 12079350, 14578449, 14718166, 16622419, 18571423 and 25 more]; H3C8 (IntAct/DIP/BioGRID) [PMID 8598932, 12079350, 14578449, 14718166, 16622419, 18571423 and 25 more]; HADHA (BioGRID) [PMID 27248496, 30804502]; HADHB (BioGRID) [PMID 30804502]; HAT1 (IntAct/DIP/BioGRID) [PMID 9427644, 19862764, 22228774, 22615379, 28514442, 29104064 and 2 more]; HCFC1 (BioGRID) [PMID 30804502].
H4C12 interacts with HCFC2 (BioGRID) [PMID 30804502]; HDAC1 (IntAct/DIP/BioGRID) [PMID 10220385, 14578449, 21531907, 21983900, 24722339, 26496610 and 2 more]; HDAC2 (IntAct/DIP/BioGRID) [PMID 12140263, 12626569, 21531907, 24722339, 30804502, 35271311]; HDAC3 (BioGRID) [PMID 15832170, 24722339, 30804502]; HDAC4 (IntAct) [PMID 10220385]; HDAC5 (IntAct/BioGRID) [PMID 10220385, 21081666]; HDAC6 (IntAct/BioGRID) [PMID 10220385, 21090589, 35676659]; HDAC7 (BIND) [PMID 15616580]; HDAC8 (BioGRID) [PMID 10926844, 21499270]; HDAC9 (BioGRID) [PMID 12590135]; HDGF (IntAct/BioGRID) [PMID 21907836]; HDGFL2 (BioGRID) [PMID 30804502]; HEATR1 (BioGRID) [PMID 30804502]; HELLS (BioGRID) [PMID 30804502]; HELQ (IntAct/BioGRID) [PMID 24981860]; HERPUD1 (BIND) [PMID 15765097]; HERPUD2 (BioGRID) [PMID 20943666]; HES5 (IntAct) [PMID 25490446]; HES7 (BioGRID) [PMID 30804502]; HESX1 (BIND) [PMID 15688037]; HEXIM1 (BioGRID) [PMID 29845934]; HEY1 (BIND) [PMID 15765097]; HIF1A (BioGRID) [PMID 27320910, 30804502]; HIGD1A (BioGRID) [PMID 30804502]; HIRA (BioGRID) [PMID 21724829, 30804502, 33961781].